Organism: Homo sapiens
Source: DSigDB
Evidence: PubChem bioassay activity

Targets (12):
- AR (androgen receptor): Potency 43.6412 uM; Potency 43.78 uM; AR Potency (uM) 68.7989 uM
- CYP19A1 (cytochrome P450 family 19 subfamily A member 1): Potency 61.1306 uM
- CYP3A4 (cytochrome P450 family 3 subfamily A member 4): Potency 1.2589 uM
- ESR1 (estrogen receptor 1): Potency 21.7561 uM; Potency 23.7101 uM; Potency 24.3365 uM; Potency 48.9782 uM
- GFER (growth factor, augmenter of liver regeneration)
- NFE2L2 (NFE2 like bZIP transcription factor 2): Ratio Potency (uM) 24.3365 uM; Potency 24.4108 uM; Potency 26.6011 uM; Ratio Potency (uM) 27.6418 uM
- NR3C1 (nuclear receptor subfamily 3 group C member 1): Potency 48.9662 uM
- PPARG (peroxisome proliferator activated receptor gamma): Potency 11.8823 uM
- SLC5A7 (solute carrier family 5 member 7)
- STK33 (serine/threonine kinase 33)
- TDP1 (tyrosyl-DNA phosphodiesterase 1): Potency 7.3078 uM; Potency 25.929 uM
- USP1 (ubiquitin specific peptidase 1): Potency 44.6684 uM

Compound: 4-Hexylresorcinol
